Organism: Mus musculus
Source: Alliance of Genome Resources curated wild-type expression
Aspect: anatomical structure

Genes expressed here (1):
- Edn1 (endothelin 1): (TS26, RNA in situ) PMID:8575440

Structure: stomach glandular region lamina propria
Identifier: EMAPA:27177
Parent terms: part of stomach glandular region mucosa; part of stomach lamina propria
